# mir-193

Organism: Homo sapiens
Source: miEAA, miRBase Family precursor

microRNAs (2):
- hsa-mir-193a
- hsa-mir-193b
